PD180675
Homo sapiens, Probes & Drugs

Targets (6):
- ADRA1A (adrenoceptor alpha 1A): biochemical pActivity 7.68
- ADRA1B (adrenoceptor alpha 1B): biochemical pActivity 7.68
- ADRA1D (adrenoceptor alpha 1D): biochemical pActivity 7.68
- HTR2A (5-hydroxytryptamine receptor 2A): cellular pActivity 9.0
- HTR2C (5-hydroxytryptamine receptor 2C): cellular pActivity 7.05
- KCNH2 (potassium voltage-gated channel subfamily H member 2): biochemical pActivity 5.31; cellular pActivity 5.31
